Gene list: TG(16:0/16:1(9Z)/18:0)[iso6]
Species: Homo sapiens
Database: Harmonizome dataset HMDB Metabolites of Enzymes
Link: http://www.hmdb.ca/metabolites/HMDB05374
Set type: metabolite
Association: protein-metabolite associations by manual literature curation
Measurement: association by literature curation

Genes (30):
APOC2 CEL CES1 CPT1A CPT1B CPT2 DGAT1 DGAT2 GPAT3 LIPA LIPC LIPE LIPF LIPG LPL MGLL MOGAT1 MOGAT2 MOGAT3 MTTP P4HB PLB1 PLIN4 PNLIP PNLIPRP1
PNLIPRP2 PNLIPRP3 PNPLA2 PNPLA3 PNPLA4
